Organism: Saccharomyces cerevisiae S288C
Source: Alliance of Genome Resources disease annotations
Evidence codes: IEA electronic annotation

Associated genes (1):
- BOR1 (Bor1p): implicated via orthology, IEA based on Slc4a4 (Mmu)

Disease: proximal renal tubular acidosis
A renal tubular transport disease characterized by an inability of the distal tubule to generate a sufficiently large hydrogen ion gradient between blood and tubular fluid.
Identifier: DOID:0061165
Synonyms: proximal type RTA; renal tubular acidosis II; type II renal tubular acidosis
Parent terms: is a renal tubular acidosis
Child terms with annotated genes: proximal renal tubular acidosis-ocular anomaly syndrome (1)
